lipoprotein transport
Xenopus tropicalis, Gene Ontology annotations

The directed movement of any conjugated, water-soluble protein in which the nonprotein group consists of a lipid or lipids, into, out of or within a cell, or between cells, by means of some agent such as a transporter or pore.

Identifier: GO:0042953
Parent terms: is a protein transport; is a lipoprotein localization
Aspect: biological process
Evidence codes: IBA biological aspect of ancestor; ISS sequence or structural similarity

Genes annotated directly (1):
- vmp1 (vacuole membrane protein 1): acts upstream of or within, ISS

Genes annotated directly: involved in, IBA (4):
- apob (apolipoprotein B)
- cd36 (CD36 molecule (CD36 blood group))
- cd36l (CD36 molecule (thrombospondin receptor)-like)
- unc119 (unc-119 lipid binding chaperone)
